Disease: hemangioma of liver
Species: Rattus norvegicus
Database: Rat Genome Database disease ontology annotations
Identifier: DOID:271
Synonyms: angioma of liver; hepatic angioma; hepatic hemangioma; liver angioma
Parent terms: is a hemangioma of intra-abdominal structure; is a hepatic vascular disease; is a liver benign neoplasm
Evidence codes: ISO sequence orthology

Genes annotated directly (1):
- Nf1 (neurofibromin 1): ISO from ClinVar PMID:10712197
